Organism: Mus musculus
Source: Alliance of Genome Resources disease annotations
Evidence codes: IEA electronic annotation

Associated genes (1):
- Frmpd4 (FERM and PDZ domain containing 4): implicated via orthology, IEA based on FRMPD4 (Hsa)

Disease: non-syndromic X-linked intellectual disability 104
A non-syndromic X-linked intellectual disability characterized by global developmental delay, mild to severe intellectual disability with variable seizures, poor or absent speech, and behavioral problems in males that has material basis in hemizygous mutation in the FRMPD4 gene on chromosome Xp22.2.
Identifier: DOID:0112018
Synonyms: INTELLECTUAL DISABILITY, X-LINKED 104; MRX104; XLID104; X-linked intellectual developmental disorder 104; X-linked mental retardation 104
Parent terms: is a non-syndromic X-linked intellectual disability; is a X-linked recessive disease
